NAD metabolic process (GO:0019674)
Homo sapiens, miEAA, GO Annotations indirect mature

microRNAs (76):
- hsa-miR-1228-3p
- hsa-miR-122-5p
- hsa-miR-106a-3p
- hsa-miR-6499-3p
- hsa-miR-19a-5p
- hsa-miR-302c-5p
- hsa-miR-7159-5p
- hsa-miR-302f
- hsa-miR-6892-3p
- hsa-miR-501-3p
- hsa-miR-8485
- hsa-miR-3652
- hsa-miR-143-5p
- hsa-miR-484
- hsa-miR-181a-5p
- hsa-miR-21-5p
- hsa-miR-142-3p
- hsa-miR-6736-3p
- hsa-miR-3613-3p
- hsa-miR-335-5p
- hsa-miR-593-5p
- hsa-miR-140-3p
- hsa-miR-218-1-3p
- hsa-miR-4768-5p
- hsa-miR-5590-5p
- hsa-miR-6809-3p
- hsa-miR-4789-3p
- hsa-miR-203a-5p
- hsa-miR-3143
- hsa-miR-4723-3p
- hsa-miR-26b-5p
- hsa-miR-6793-3p
- hsa-miR-4753-3p
- hsa-miR-4667-3p
- hsa-miR-377-3p
- hsa-miR-6833-3p
- hsa-miR-5693
- hsa-miR-3135b
- hsa-miR-5006-3p
- hsa-miR-362-3p
- hsa-miR-7110-3p
- hsa-miR-4755-5p
- hsa-miR-3183
- hsa-miR-5692a
- hsa-miR-3941
- hsa-miR-6769b-3p
- hsa-miR-4731-3p
- hsa-miR-500b-3p
- hsa-miR-4803
- hsa-miR-502-3p
- hsa-miR-4469
- hsa-miR-5698
- hsa-miR-6873-3p
- hsa-miR-4801
- hsa-miR-767-5p
- hsa-miR-4659b-5p
- hsa-miR-4776-3p
- hsa-miR-1226-3p
- hsa-miR-6817-3p
- hsa-miR-4446-5p
- hsa-miR-329-3p
- hsa-miR-2276-5p
- hsa-miR-891a-3p
- hsa-miR-19b-2-5p
- hsa-miR-130b-5p
- hsa-miR-642a-5p
- hsa-miR-210-3p
- hsa-miR-423-3p
- hsa-miR-659-3p
- hsa-miR-504-3p
- hsa-miR-4659a-5p
- hsa-miR-603
- hsa-miR-4430
- hsa-miR-3065-5p
- hsa-miR-19b-1-5p
- hsa-miR-1470
